Organism: Homo sapiens
Source: DSigDB
Evidence: ChEMBL activity

Targets (2):
- SLC29A1 (solute carrier family 29 member 1 (Augustine blood group))
- ATAD5 (ATPase family AAA domain containing 5): Potency 20.6 nM

Compound: 4-Nitrobenzylthioinosine
